cis-Golgi network
Aspergillus nidulans FGSC A4, Gene Ontology annotations

The network of interconnected tubular and cisternal structures located at the convex side of the Golgi apparatus, which abuts the endoplasmic reticulum.

Identifier: GO:0005801
Synonyms: cis Golgi network
Parent terms: is a intracellular membrane-bounded organelle; part of Golgi apparatus
Child terms with annotated genes: cis-Golgi network membrane (3)
Aspect: cellular component
Evidence codes: IBA biological aspect of ancestor; IEA electronic annotation

Genes annotated directly (1):
- sec24: is active in, IEA

Genes annotated directly: is active in, IBA (5):
ANIA_10826 ANIA_09464 ANIA_03948 ANIA_11226 ANIA_04528

Genes annotated directly: located in, IEA (5):
ANIA_01229, ANIA_04886, ANIA_06825, ANIA_08828, ANIA_09086

Further genes annotated to more specific terms (2):
- ANIA_08488 (palmitoyltransferase YKT6)
- svf1
